GO term: sugar transmembrane transporter activity
Species: Pseudomonas aeruginosa PAO1
Database: Gene Ontology annotations
Description: Enables the transfer of a sugar from one side of a membrane to the other. A sugar is any member of a class of sweet, water-soluble, crystallizable carbohydrates, which are the monosaccharides and smaller oligosaccharides.
Identifier: GO:0051119
Parent terms: is a carbohydrate transmembrane transporter activity
Child terms with annotated genes: monosaccharide transmembrane transporter activity (2)
Aspect: molecular function
Evidence codes: IEA electronic annotation

Genes annotated directly (2):
- PA3761 (N-acetyl-D-glucosamine phosphotransferase system transporter): enables, IEA
- fruA (PTS system fructose-specific transporter subunit IIBC): enables, IEA

Further genes annotated to more specific terms (1):
PA0241
